# FOXO3-23340844-DLD1-HUMAN

Organism: Homo sapiens
Source: Harmonizome dataset ChEA Transcription Factor Binding Site Profiles
Set type: transcription factor binding site profile
Association: gene-transcription factor binding site profile associations from low-throughput or high-throughput transcription factor functional studies
Measurement: association by data aggregation

Genes (683):
ABCC4, ABHD4, ABLIM1, ABR, ACSM6, ACSS1, ACTR3, ADAM19, ADD1, ADGRF1, ADGRG2, ADI1, ADIPOR2, AGAP3, AGFG2, AHNAK, AMIGO2, AMPD3, ANKRD1, ANKRD27, ANKRD28, ANKRD6, ANXA2R, AP1S1, AP4E1,
APLF, APOL2, ARF6, ARHGAP27P1, ARHGAP32, ARHGEF18, ARID3B, ARIH1, ARL5B, ARRDC2, ARRDC4, ARSB, ASAH2, ASNSD1, ATG2B, ATP5PO, ATP6V0D2, ATR, AXIN2, B3GNT2, B4GALT1, BACH2, BAIAP3, BARX2, BAZ2A,
BCAR3, BCL10, BCL2L1, BCL2L11, BDH1, BDKRB2, BHLHE40, BICC1, BROX, BTBD8, BTC, C11orf91, C5orf34, CACNA1D, CAPN13, CAPN2, CAPZA2, CARM1, CASTOR3P, CAVIN2, CBLB, CBLL1, CBR3, CBS, CBX7,
CCDC117, CCDC92, CCN1, CCN2, CCN5, CCNI, CCNL1, CD28, CD2AP, CD69, CDC42EP4, CDH3, CDK3, CDON, CENPT, CEP120, CEPT1, CFAP100, CHD1, CKAP5, CLCA4, CLCNKB, CLDN4, CLMN, CLTB,
CMIP, CMTM6, CMTM8, CNR2, COL2A1, COPG1, COPRS, COQ8A, COX7A2L, CPEB4, CPNE6, CREB3L4, CRIM1, CRYBG1, CRYBG3, CSGALNACT1, CSRP1, CTDSP2, CTNNBIP1, CTR9, CUL3, CUX1, CXCR4, CYP24A1, CYP27C1,
DCTN6, DDI2, DDR1, DDX1, DDX52, DEDD2, DEFA6, DENND1A, DENND3, DEPDC1B, DHCR24, DHCR7, DLEU2, DLG5, DMAC2L, DNAAF10, DNASE1, DNASE1L3, DPYSL2, DPYSL3, DUSP1, DUSP11, DUSP14, DUSP16, DUSP5,
DYNC1H1, DZIP1L, ECHDC1, EDAR, EFHD2, EFNA1, EHF, EIF1AY, EIF4A2, ELF3, ELOVL3, EML4, ENPP2, EPHA4, EPHB1, EPS8L2, EREG, ERI1, ERLIN1, ERN1, ERRFI1, ESYT1, ETS2, ETV6, EVI2B,
EVL, EXOC6, EXT1, F2RL1, F3, FAF1, FAM124B, FAM133B, FAM13C, FAM204A, FAM222B, FAM3D, FAM9C, FANCC, FEM1B, FGD6, FGF3, FHDC1, FKBP4, FLJ42393, FLJ45079, FLNB, FMN1, FMN2, FNBP1L,
FNIP2, FOXJ2, FOXO1, FRYL, FURIN, FUZ, GABPB1-IT1, GARS1, GATA6, GDF15, GLIS3-AS1, GLYATL3, GML, GMNN, GNA13, GOLIM4, GON7, GP9, GPR108, GPR153, GPR19, GPR6, GPRC5D, GRB7, GRHL3,
H1-0, H3C6, HBP1, HDAC2, HDAC4, HDAC7, HEXIM2, HGD, HIGD1A, HIP1, HIVEP3, HLA-DPB2, HMHB1, HNF4A, HNRNPF, HOXA3, HOXC6, HSF2BP, HSP90B3P, HSPB1, IER3, IFNGR1, IFT22, IL10, IL10RB,
IL33, INCENP, INPP5F, INPPL1, IP6K1, IRS1, ISX, ITGA2, ITGA6, ITGB1, ITGB1BP1, ITGB5, ITGB8, ITIH3, ITPRIP, JAG1, JMY, KBTBD3, KCNJ6, KCTD17, KDM1A, KDM3A, KDM4C, KIAA0232, KIAA0319L,
KIAA1671, KIF13B, KIF14, KIF24, KIF5B, KIFC1, KLF17, KLF3, KLF4, KLF6, KLF9, KLHDC7A, KLHL21, KLHL23, KLHL40, KLK3, KREMEN1, KRT1, LARP1B, LARP6, LARS2, LBH, LDHAL6B, LEP, LFNG,
LGR5, LHFPL2, LINC00189, LINC01558, LINC01565, LINC01588, LIPG, LLPH, LMCD1, LMO3, LOC100131496, LOC100270746, LOC221122, LOC441204, LOC90784, LPGAT1, LRP11, LRRC1, LRRC2, LRRC75B, LSM4, MAB21L3, MAFF, MAGI1, MAN2C1,
MAP1LC3A, MAP1LC3B2, MAP2, MAP3K21, MAP7, MARF1, MARK1, MATCAP2, MBTPS1, MCHR1, MEDAG, MEF2C, MEPE, MESP1, MGLL, MICAL2, MINDY1, MINDY3, MIR1178, MIR1275, MIR1293, MIR139, MIR2116, MIR2276, MIR29B1,
MIR30D, MIR374B, MIR483, MIR554, MIR556, MIR561, MIR595, MIX23, MLKL, MMD, MMP15, MMP17, MPST, MPZL3, MRPL16, MRPL52, MRPS6, MX1, MYB, MYLIP, MYMK, MYO18B, MYO3B, MYOZ2, NAA16,
NAA20, NAB1, NADK, NCOA5, NCOR2, NCR2, NDUFS5, NEBL, NEURL1, NEURL3, NFATC3, NIBAN1, NIBAN2, NKAIN1, NMBR, NOBOX, NOP14-AS1, NOPCHAP1, NR0B2, NR6A1, NRARP, NREP, NSMCE4A, NSRP1, NTN1,
NUDT5, NXN, OGA, OIT3, OPRD1, OSBPL8, PACSIN2, PADI3, PALM2AKAP2, PAPPA, PARP15, PCCB, PDE8A, PDGFRL, PDLIM5, PDP1, PDSS2, PEF1, PERP, PEX39, PFDN1, PFKL, PGM2L1, PHACTR2, PHYHD1,
PHYHIP, PHYKPL, PIK3IP1, PIM1, PITX2, PLA2G1B, PLA2G2F, PLCB1, PLD1, PLEK2, PLEKHG3, PLEKHM1, PLXDC2, PM20D2, PNMA2, PNMA8A, PNPLA7, POC1A, POLB, POLE3, POM121L12, POMT2, PPA2, PPCDC, PPM1K,
PPP1R15B, PPP4R2, PRDM2, PRICKLE2, PRKACG, PRKCE, PRLR, PROM1, PROS1, PROSER2, PRR5, PSMB7, PTEN, PTPN13, PTPN14, PTPN3, PTPRK, PTPRM, PTPRR, PURG, PWP2, R3HDM4, RAB31, RAB43, RAB4A,
RALBP1, RALGDS, RANBP3, RAPGEF6, RAPGEFL1, RASAL1, RASD1, RASGEF1A, RASSF10, RASSF6, RBL2, RBM17, RBM23, RBM47, RBMS2, REEP3, RERE, RETNLB, REXO2, RFTN2, RGPD3, RHEB, RHPN2, RICTOR, RIN2,
RIOX2, RIPOR3, RITA1, RMND5A, RNF39, RPL22L1, RPS27L, RPS6KA5, RSF1, RUNX1-IT1, S100A10, S100P, S1PR1, S1PR4, SACK1F, SAMD13, SASH1, SCARA3, SCGB2B2, SCNN1A, SCNN1B, SCRN1, SCYL3, SECISBP2, SENP1,
SERPINA11, SFTPD, SGPL1, SH3BP4, SH3BP5L, SH3GLB1, SIAH2, SLAMF6, SLC19A4P, SLC1A1, SLC1A5, SLC25A1, SLC25A13, SLC25A30, SLC25A37, SLC25A45, SLC29A3, SLC2A12, SLC2A2, SLC2A8, SLC35F2, SLC35F6, SLC38A11, SLC6A1, SLC6A2,
SLC6A6, SLC8A3, SLFN5, SMAD4, SMNDC1, SMPDL3A, SNAR-E, SNORA70D, SNORA70E, SNORD12, SNX25, SORL1, SOS1, SOX1, SP3, SPATA13, SPINDOC, SPINK4, SPINT1, SPIRE1, SPRED2, SPTLC3, STARD10, STARD13, STK39,
STON1-GTF2A1L, STXBP6, SULF2, SULT1C3, SUMO1P1, SUN5, SUPT3H, SUSD1, SWAP70, SYF2, TANK, TAOK1, TARP, TASP1, TBC1D16, TBC1D17, TBC1D7, TBL1XR1, TBXT, TCAF1, TERF2IP, TES, TEX44, TFAM, TGFBR3,
THBS1, THEMIS2, THRA, THUMPD2, TIAM1, TJP2, TLCD5, TM4SF1, TMC1, TMEM116, TMEM127, TMEM140, TMEM14EP, TMEM156, TMEM200A, TMEM214, TMEM220, TMEM37, TMEM45B, TMEM52B, TMEM94, TNFRSF11A, TNFSF18, TNFSF8, TPD52L1,
TPP2, TRAK1, TRAM2, TRIM2, TRIM23, TRIM69, TRIP12, TRMT61A, TSC1, TSC22D1, TSN, TSPAN15, TTC13, TTC39C, TTC8, TTLL2, TUT4, TWF1, TXNIP, UACA, UBASH3B, UBE2R2, UBL7, VDAC1, VEGFA,
VOPP1, VPS18, VSIG10, VTI1A, WDR25, WSB1, XIAP, XPO6, XRCC5, XYLT1, YIPF4, YPEL2, YTHDC1, YTHDC2, ZBED5, ZBTB10, ZCCHC2, ZDHHC7, ZFAND5, ZFHX3, ZFP36L2, ZNF169, ZNF266, ZNF311, ZNF331,
ZNF33B, ZNF507, ZNF608, ZNF638, ZNF648, ZNF703, ZNF780A, ZNF79

Study: PMID:23340844
